Organism: Caenorhabditis elegans
Source: WormEnrichr library Anatomic Associations WormBase 2018
Set type: genes associated with an anatomical structure

Genes (28):
- dkf-1 (Serine/threonine-protein kinase dkf-1)
- ntr-2 (Nematocin receptor 2)
- npr-5 (G-protein coupled receptors family 1 profile domain-containing protein)
- mod-1 (Serotonin-gated chloride channel mod-1)
- npr-22 (Neuropeptide receptor 22)
- ttx-3 (LIM/homeobox protein ttx-3)
- cng-1 (Cyclic nucleotide-binding domain-containing protein)
- cog-1 (Homeobox domain-containing protein)
- flp-2 (SPREPIRF-amide)
- sra-11 (Serpentine receptor class alpha-11)
- srab-4 (Serpentine Receptor, class AB (Class A-like))
- ins-1 (Insulin-like peptide INSL5)
- pnc-1 (nicotinamidase)
- npr-11 (Putative neuropeptide Y receptor 11)
- flp-1 (SQPNFLRF-amide)
- gpa-2 (Guanine nucleotide-binding protein alpha-2 subunit)
- gpla-1 (Bursicon)
- mps-4 (MinK-related peptide, potassium channel accessory subunit protein 4)
- ace-3 (Carboxylic ester hydrolase)
- gcy-28 (Receptor-type guanylate cyclase gcy-28)
- mgl-1 (G-protein coupled receptors family 3 profile domain-containing protein;putative metabotropic glutamate receptor mgl-1)
- efn-2 (Ephrin RBD domain-containing protein)
- glr-2 (Glutamate receptor 2)
- unc-17 (Vesicular acetylcholine transporter unc-17)
- unc-103 (Cyclic nucleotide-binding domain-containing protein;Potassium voltage-gated channel unc-103)
- ace-4 (Carboxylic ester hydrolase)
- cho-1 (High-affinity choline transporter 1)
- scd-2 (ALK tyrosine kinase receptor homolog scd-2)

Set: AIAL(WBbt:0003989)
